# GOBP_CAMERA_TYPE_EYE_PHOTORECEPTOR_CELL_DIFFERENTIATION

Organism: Homo sapiens
Source: MSigDB 2026.2.Hs, GO biological process

camera-type eye photoreceptor cell differentiation

Members (13):
- BBS4 (Bardet-Biedl syndrome 4)
- CRB2 (crumbs cell polarity complex component 2)
- DSCAM (DS cell adhesion molecule)
- NRL (neural retina leucine zipper)
- PROM1 (prominin 1)
- RORB (RAR related orphan receptor B)
- RP1 (RP1 axonemal microtubule associated)
- SAMD11 (sterile alpha motif domain containing 11)
- SAMD7 (sterile alpha motif domain containing 7)
- SDK2 (sidekick cell adhesion molecule 2)
- SOX8 (SRY-box transcription factor 8)
- SOX9 (SRY-box transcription factor 9)
- THY1 (Thy-1 cell surface antigen)

Exact source: GO:0060219
